Organism: Homo sapiens
Source: Harmonizome dataset DISEASES Text-mining Gene-Disease Association Evidence Scores
Set type: disease
Association: gene-disease associations from automated text-mining of biomedical literature
Measurement: association by text-mining

Genes (18):
- MYOD1 (myogenic differentiation 1)
- MYOG (myogenin)
- JDP2 (Jun dimerization protein 2)
- MYF6 (myogenic factor 6)
- TFAP2B (transcription factor AP-2 beta)
- RHD (Rh blood group D antigen)
- MYF5 (myogenic factor 5)
- MEF2C (myocyte enhancer factor 2C)
- IGF2 (insulin like growth factor 2)
- NFIC (nuclear factor I C)
- MB (myoglobin)
- PAX3 (paired box 3)
- RUNX1 (RUNX family transcription factor 1)
- MAP2 (microtubule associated protein 2)
- CDKN1B (cyclin dependent kinase inhibitor 1B)
- CDK2 (cyclin dependent kinase 2)
- CDK4 (cyclin dependent kinase 4)
- CDKN1A (cyclin dependent kinase inhibitor 1A)

Gene set: skeletal muscle neoplasm
